Disease: familial hypocalciuric hypercalcemia 2
Species: Mus musculus
Database: Alliance of Genome Resources disease annotations
Description: A familial hypocalciuric hypercalcemia that has material basis in heterozygous mutation in the GNA11 gene on chromosome 19p13.
Identifier: DOID:0060701
Synonyms: familial benign hypercalcemia, type 2; familial benign hypercalcemia, type II; familial hypocalciuric hypercalcemia type 2; familial hypocalciuric hypercalcemia, type II; FBH2; FHH type 2
Parent terms: is a familial hypocalciuric hypercalcemia
Evidence codes: IEA electronic annotation

Associated genes (1):
- Gna11 (guanine nucleotide binding protein, alpha 11): implicated via orthology, IEA based on GNA11 (Hsa)
